Kinase: IKBKE (inhibitor of nuclear factor kappa B kinase subunit epsilon)
Organism: Homo sapiens
Source: KEA3, mentha library
Content: binding partners from mentha

Interacting proteins (363):
ACLY ACOT13 ACP1 ACTG1 ADSS2 AIMP1 AK2 AKR1B1 ANXA2 AP1S1 APPBP2 APRT ASNS ATIC ATP5PB ATP5PO AZI2 BAG2 BCAP31 BIRC2 BIRC3 BPNT1 BRD8 BTF3 CACYBP
CALCOCO2 CALM3 CAPZA1 CAPZB CASP7 CBR1 CCAR2 CCT2 CCT3 CCT4 CCT5 CCT6A CCT8 CD209 CDC37 CDKN2A CHUK CISD2 CKMT1B CLIC1 CLTC CNPY2 COPS2 COTL1 COX4I1
CPSF6 CRYZ CSTF3 CTPS1 CYCS CYLD CYRIB DAD1 DCTN2 DDT DDX21 DDX3X DDX5 DLST DNAJB1 DSP DSTN DSTYK ECHS1 EEF1B2 EEF1D EIF2S3 EIF3A EIF3D EIF3M
EIF4G1 EIF4H EIF5 EMC3 EPRS1 ERP29 ESR1 ETF1 ETFA ETFB EZR FABP5 FH FHL1 FKBP5 G3BP1 GARS1 GLO1 GLOD4 GLRX3 GMFB GMPS GNB2 GRB2 GSPT1
H2BC10 HADHA HDAC2 HMGCS1 HNRNPC HNRNPH1 HNRNPM HPRT1 HSDL2 HSP90AA1 HSP90AB1 HSPA1A HSPA8 HSPA9 HSPE1 HYOU1 IFIT3 IGF2BP1 IKBKB IKBKE IKBKG IMPDH2 IRF3 ISYNA1 KARS1
KIF11 KIF5B KTN1 LAGE3 LARS1 LGALS3BP LRPPRC LRRC59 LSM12 LTA4H LYPLA1 MAD2L1 MAFB MANF MAPRE1 MAT2A MAVS MBP MCM2 MIF MIX23 MLEC MRPL12 MRPL14 MRPS14
MSN MTPN MYD88 MYH10 MYH9 MYL12A MYL6 MYO6 MZT2B NAA10 NAA15 NAA20 NAP1L1 NAPA NARS1 NASP NCBP2 NCDN NFKBIA NMRAL1 NPM1 NTMT1 NUDT21 NUDT5 OTUB1
PA2G4 PABPC1 PABPC4 PAK1 PARP1 PCBP1 PCMT1 PCNA PDCD5 PDCD6IP PDHB PDIA4 PDIA6 PDXK PFAS PFDN1 PFDN2 PFDN5 PFKL PGD PGRMC1 PGRMC2 PHB2 PITPNB PKM
PLP2 PLS3 PML PNP POLR2H PPIB PPP2CB PPP2R1A PPP4C PRDX5 PRKCSH PRPF19 PSMA1 PSMA2 PSMA6 PSMA7 PSMB1 PSMB3 PSMB4 PSMB6 PSMC2 PSMC4 PSMC6 PSMD1 PSMD12
PSMD14 PSMD2 PSMD3 PSMD6 PSMD7 PSME2 PSME3 PTGES3 PTRH2 RAB11A RAB14 RAB21 RAB5A RAB5C RAB7A RANBP1 RARS1 RBBP7 RBM8A RDX RELA RHOC RIGI RNF11 ROCK2
RPL18A RPL22 RPL23A RPL3 RPL31 RPL32 RPL36 RPN1 RPS11 RPS14 RPS16 RPS19 RPS3A RPS9 RRM1 RUVBL1 RUVBL2 SAE1 SAR1A SBDS SDHA SDHB SEC22B SEC23B SEPTIN2
SERBP1 SET SF3A1 SF3B1 SF3B6 SFXN1 SGTA SHMT2 SLK SMARCA4 SMARCC1 SMC4 SND1 SNRNP200 SNRPA1 SNRPB2 SNX3 SOD2 SPTAN1 SPTBN1 SRM SRP14 SSB SSR1 ST13
STING1 STIP1 STK16 STRAP SUMO1 SYNCRIP TAGLN2 TALDO1 TANK TARS1 TAX1BP1 TBCA TBK1 TBKBP1 TBR1 TCP1 TFAM TFRC THOP1 TKT TMED9 TMEM33 TNFAIP3 TNIP1 TOMM34
TOPORS TPD52 TPD52L2 TPM3 TPT1 TRAF2 TRAF3 TRAF3IP2 TRIM27 TRIM28 TRIM6 TRMT112 TSN TSNAX TTLL12 TUBA3D TUBB TUBB4A TWF1 UBA2 UBC UBE2I UBE2K UBE2M UBE2N
UBE2V1 UCHL1 UGGT1 UQCC2 VAMP3 VCP VDAC1 VDAC3 VMA21 XIAP XPO5 YARS1 ZC3H15
